# dolichyl pyrophosphate Man9GlcNAc2 alpha-1,3-glucosyltransferase activity (GO:0042281)

Organism: Mus musculus
Source: miEAA, GO Annotations indirect mature

microRNAs (12):
mmu-miR-539-3p, mmu-miR-466a-3p, mmu-miR-297b-3p, mmu-miR-467g, mmu-miR-466e-3p, mmu-miR-381-3p, mmu-miR-466n-3p, mmu-miR-1192, mmu-miR-669m-3p, mmu-miR-669f-3p, mmu-miR-495-3p, mmu-miR-466d-3p
